Organism: Rattus norvegicus
Source: Alliance of Genome Resources disease annotations
Evidence codes: IEA electronic annotation

Associated genes (1):
- Ocrl (OCRL, inositol polyphosphate-5-phosphatase): implicated via orthology, IEA based on OCRL (Hsa)

Disease: Dent disease 2
A Dent disease that is characterized by low molecular weight proteinuria and other features of Fanconi syndrome but typically do not include proximal renal tubular acidosis and that has material basis in mutation in the OCRL gene on chromosome Xq26.
Identifier: DOID:0081454
Synonyms: DENT2; dent disease type 2
Parent terms: is a Dent disease
